Organism: Rattus norvegicus
Source: Gene Ontology annotations
Aspect: molecular function
Evidence codes: IEA electronic annotation; ISO sequence orthology; ISS sequence or structural similarity

Genes annotated directly (7):
- Ddx1 (DEAD-box helicase 1): enables, ISS; IEA; ISO
- Dffb (DNA fragmentation factor subunit beta): enables, IEA; ISO
- Dna2: enables, ISS
- Mre11: enables, ISO
- Plscr1 (phospholipid scramblase 1): enables, ISS; ISO
- Slc25a16 (solute carrier family 25 member 16): enables, ISS
- Zc3h12a (zinc finger CCCH type containing 12A): enables, ISS; IEA; ISO

Genes annotated directly: enables, IEA (16):
Apex1, Apex2, Apex2l1, Aste1, Dnase1l1, ENSRNOG00000063582, ENSRNOG00000063954, ENSRNOG00000064887, Ercc5, Exo1, Fan1, Fen1, Gen1, Nynrin, Snd1, Usb1

Shown not to apply (1):
- Nme2 (NME/NM23 nucleoside diphosphate kinase 2): enables, ISS; ISO

Further genes annotated to more specific terms (189):
AC118772.1, Aen, Ago2, Ago3, Ago4, Alkbh1, Ang, Ang2, Ankle1, Ankzf1, Aplf, Bacc1, Bivm, Cnot1, Cnot2, Cnot6, Cnot6l, Cnot7, Cnot8, Cpsf3, Dbr1, Dclre1a, Dclre1b, Dclre1c, Dcp2,
Dicer1, Dis3, Dis3l, Dis3l2, Dnase1, Dnase1l2, Dnase1l3, Dnase2, Dnase2b, Drosha, Dxo, Ear1, Ear1l1, Elac1, Elac2, Eme1, Eme2, Endog, Endou, Endov, Enpp1, Enpp2, Enpp3, Ercc1, Ercc4,
Ercc4l1, Eri1, Eri2, Eri3, Ern1, Ern2, Exd1, Exd2, Exo5, Exog, Exosc10, Fastkd5, Helz2, Hmga1, Hmga2, Ints11, Isg20, Isg20l1, Isg20l2, Isg20l3, Lactb2, Las1l, LOC100361866, LOC134485113, Marf1,
Mblac1, Meiob, Mgme1, Mlh1, Mrpl44, Mus81, Myg1, N4bp1, N4bp2, Neil1, Neil2, Neil3, Nme1, Nme5, Nme7, Nme8, Nob1, Noct, Nthl1, Nudt12, Nudt16, Nudt16l2, Ogg1, Pan2, Pan3,
Parn, Pde12, Piwil1, Piwil2, Piwil4, Pld3, Pld4, Pld6, Pms1, Pms2, Pnldc1, Pnpt1, Polb, Pold1, Pole, Polg, Polrmt, Pop1, Pop4, Pop5, Pop7, Ppp1r8, Prorp, Ptbp1, Rad50,
Rad51c, Rad9a, Rag1, Rbbp8, Rexo1, Rexo2, Rexo4, Rexo5, Rida, Rnase1, Rnase17, Rnase1l1, Rnase1l2, Rnase2, Rnase3, Rnase4, Rnase6, Rnaseh1, Rnaseh2a, Rnasek, Rnasel, RNaseP_nuc, Rnaset2, RNase_MRP, Rpp14,
Rpp21, Rpp25, Rpp30, Rpp38, Rpp40, Rpph1, Rps3, Rps3l1, Samhd1, Setmar, Slfn4, Slfn9, Slx1b, Smg6, Spo11, Supv3l1, Swt1, Tatdn1, Tatdn3, Toe1, Trex1, Trex2, Trir, Tsen2, Tsen34,
Tsnax, Uchl3, Wrn, Xrcc1, Xrcc3, Xrcc4, Xrcc5, Xrcc6, Xrn1, Xrn2, Ybey, Zc3h12b, Zc3h12d, Zranb3

GO term: nuclease activity
Catalysis of the cleavage of ester linkages within nucleic acids.
Identifier: GO:0004518
Parent terms: is a catalytic activity, acting on a nucleic acid
Child terms with annotated genes: endonuclease activity (133); exonuclease activity (81); DNA nuclease activity (89); RNA nuclease activity (121)
